Organism: Escherichia coli K-12 MG1655
Source: iModulonDB, dataset modulome
Method: independent component analysis of an RNA expression compendium
Expression variance explained: 0.16%

Member genes:
- yabI (b0065): DedA family protein YabI [Function unknown]
- thiQ (b0066): thiamine ABC transporter ATP binding subunit [Inorganic ion transport and metabolism]
- thiP (b0067): thiamine ABC transporter membrane subunit [Inorganic ion transport and metabolism]
- thiB (b0068): thiamine ABC transporter periplasmic binding protein [Inorganic ion transport and metabolism]
- sgrR (b0069): DNA-binding transcriptional dual regulator SgrR [Transcription]
- setA (b0070): sugar exporter SetA [Inorganic ion transport and metabolism]
- araG (b1900): arabinose ABC transporter ATP binding subunit [Inorganic ion transport and metabolism]
- araF (b1901): arabinose ABC transporter periplasmic binding protein [Carbohydrate transport and metabolism]
- araE (b2841): arabinose:H(+) symporter [Amino acid transport and metabolism]
- gntP (b4321): fructuronate transporter [Inorganic ion transport and metabolism]
- uxuA (b4322): D-mannonate dehydratase [Carbohydrate transport and metabolism]
- uxuB (b4323): D-mannonate oxidoreductase [Carbohydrate transport and metabolism]
- uxuR (b4324): DNA-binding transcriptional repressor UxuR [Transcription]
- hypT (b4327): DNA-binding transcriptional dual regulator HypT [Transcription]
- yjiR (b4340): fused putative DNA-binding transcriptional regulator/putative aminotransferase YjiR [Transcription]
- yjiT (b4342): putative uncharacterized protein YjiT [Cell cycle control, cell division, chromosome partitioning]
- mcrC (b4345): 5-methylcytosine-specific restriction enzyme subunit McrC [Defense mechanisms]
- mcrB (b4346): 5-methylcytosine-specific restriction enzyme subunit McrB [Replication, recombination and repair]
- symE (b4347): toxic protein SymE [Translation, ribosomal structure and biogenesis]
- hsdS (b4348): type I restriction enzyme EcoKI specificity protein [Defense mechanisms]
- hsdM (b4349): type I restriction enzyme EcoKI methyltransferase component [Translation, ribosomal structure and biogenesis]
- hsdR (b4350): type I restriction enzyme EcoKI endonuclease component [Replication, recombination and repair]
- mrr (b4351): methylated adenine and cytosine restriction protein [Translation, ribosomal structure and biogenesis]
- yjiA (b4352): P-loop guanosine triphosphatase [Function unknown]
- yjiX (b4353): conserved protein YjiX [Function unknown]
- lgoT (b4356): galactonate:H(+) symporter [Inorganic ion transport and metabolism]
- lgoR (b4357): putative DNA-binding transcriptional regulator LgoR [Transcription]
- blr (b4409): beta-lactam resistance protein

iModulon: minicoli KOs-1 iModulon
Function: minicoli strain deletions
Category: Genome Reduction
